Organism: Mus musculus
Source: Rat Genome Database disease ontology annotations
Evidence codes: IAGP association of genotype and phenotype; ISO sequence orthology

Genes annotated directly (1):
- Cib2 (calcium and integrin binding family member 2): IAGP from MouseDO; ISO from OMIM; ISO from ClinVar PMID:20301442; 1 more

Disease: autosomal recessive nonsyndromic deafness 48
An autosomal recessive nonsyndromic deafness that has material basis in mutation in the CIB2 gene on chromosome 15q25.
Identifier: DOID:0110505
Synonyms: autosomal recessive deafness 48; AUTOSOMAL RECESSIVE NONSYNDROMIC HEARING LOSS 48; DFNB48
Parent terms: is a autosomal recessive nonsyndromic deafness
